ZNF580 (zinc finger protein 580)
Homo sapiens, ChEA3 tissue library, colon

Content: genes co-expressed with the factor in samples of this tissue

Co-expressed genes (300):
RAB11B RBM42 CDK9 BRMS1 SUPT5H RNASEH2C MOSPD3 UBALD1 UBALD2 ALG3 C1orf122 COMMD5 TECR RRAS SIGIRR THAP3 BACC1 TMUB1 HCFC1R1 B3GAT3 TMEM175 DPM2 PEX16 ZBTB45 SPSB3
GEMIN7 SLC75A1 CUTA CDK2AP2 FAM174C TAB1 ERCC1 HTRA2 CLPTM1 DOK1 TP53I13 BOLA2 ZNF767P TREX1 COPS7A ABHD8 METTL26 ELOB POLD4 SCAF1 GLI4 RNASEK MICOS13 LIME1 LAMTOR1
MIIP CMTM7 DTNBP1 TCIRG1 LYPLA2 CAPZB MIEN1 MED16 RCE1 BABAM1 UNK AKT1S1 REEP4 TMEM11 WASH3P PPAN WDR83OS DCXR IKBKG ARAF JOSD2 SPATA2L USB1 SF3A2 LMAN2L
TRPT1 DNAJB2 DEDD NOP10 SP2 CNKSR1 MED25 FIZ1 NAA38 MEF2D SPIN2B TBC1D10A ATP5IF1 BTD HAUS7 FBXO46 ZNRD2 FIS1 ZFPL1 DPAGT1 FKBP2 BLVRB ZNF691 TBCB SNAPC2
TRABD PEX14 IQSEC2 SRPRA KRTCAP2 TMEM42 POLR3GL KXD1 SLC61A1 AUP1 SIRT7 SLC25A38 CISD1 DGUOK RANBP3 IFFO1 TRMT2A HMGN3 RABAC1 NTHL1 TM9SF1 URM1 TSPO STK11IP USF1
CXCR3 STX5 SOX30 COX17 MAP1LC3A UBE2L3 XRCC1 MRPL43 NAGLU TIMM13 LMF1 MICOS10 CCDC159 NDUFA12 CIAPIN1 KDELR1 ZNF692 TMEM150A IP6K2 IGHMBP2 GALT MTG1 PPP1R7 PLEKHB1 MRPL11
NDUFB11 STXBP2 ADRM1 TAPBP FXYD1 NDUFS8 RP11-599B13.6 PMS2P7 DNAJC4 POLR2I PMVK FLYWCH2 GPR137 OCEL1 SSH3 PGAP2 TICAM2 HSD17B1 CCR10 RHBDD2 HGH1 PIN1 RBX1 MIF4GD FXYD5
NDUFA11 UBE2E2 MRPL2 CHMP6 RNF25 IFIH1 DNAJC17 CCDC107 ZNF771 OTUB1 TMEM238 PAM16 CYP39A1 RNF5 POLR2E MED29 ATP5MC2 FDX1 COMMD7 TUBGCP2 DAD1 ELL CDPF1 UBQLN4 CIDECP1
DEGS2 TNFSF10 PRR5 NDUFB10 ASCC2 ANTKMT IL15RA MRPL12 TMEM69 RPF1 RBKS PLOD3 RNF126 NDUFB4 RP11-561C5.4 RABGGTA ZNF706 ATP6V1G1 ATP6AP1 RGS10 NDUFA3 TCHP ALKBH3 PNPLA7 SDR39U1
NUDT22 EMC4 RPP25L TPGS1 U2AF1 NELFE MRPL40 TPST2 RTL8A UBXN11 TMEM143 PRR34 TMEM131L COPE RIN1 TSTD1 SMIM29 PPDPF BORCS8-MEF2B ZBTB17 SDHAF1 ZFPM1 TMEM134 DCAKD ABHD13
SLC10A3 MAGEH1 PIK3R2 SCAND1 GNG10 CTC-487M23.8 PTPN23 COMMD3-BMI1 ISOC2 ATP6V1F CCS RUSC1 YIPF2 BANF1 SLC38A12 NDUFS5 GABARAP TEPSIN GMPPA CARD19 SNU13 ZNF687 MRPL34 PEMT CLEC3B
GTF3C5 COPS9 PRKAR1B MRPL55 PPOX NOL7 MRPL23 SNX8 CLDND2 EIF4EBP3 DYNLRB1 C19orf53 DCPS HIC1 ABCC11 EXOSC5 NDUFA8 RPS28 CCDC61 DDX49 MDK CASP9 CHLSN AC104532.2 ELMO3
